Organism: Homo sapiens
Source: KEA3, HIPPIE library
Content: binding partners from HIPPIE

Interacting proteins (32):
- ADCY1 (adenylate cyclase 1)
- ADCY2 (adenylate cyclase 2)
- ADCY4 (adenylate cyclase 4)
- ADCY7 (adenylate cyclase 7)
- ADCY8 (adenylate cyclase 8)
- BAD (BCL2 associated agonist of cell death)
- CREBBP (CREB binding lysine acetyltransferase)
- CTNNB1 (catenin beta 1)
- DNTTIP2 (deoxynucleotidyltransferase terminal interacting protein 2)
- EP300 (EP300 lysine acetyltransferase)
- GJA1 (gap junction protein alpha 1)
- GLI2 (GLI family zinc finger 2)
- GPKOW (G-patch domain and KOW motifs)
- GRIA1 (glutamate ionotropic receptor AMPA type subunit 1)
- GSK3B (glycogen synthase kinase 3 beta)
- HNRNPL (heterogeneous nuclear ribonucleoprotein L)
- HSP90AA1 (heat shock protein 90 alpha family class A member 1)
- HSP90AB1 (heat shock protein 90 alpha family class B member 1)
- IGF1R (insulin like growth factor 1 receptor)
- KIFAP3 (kinesin associated protein 3)
- LIPE (lipase E, hormone sensitive type)
- MAPK3 (mitogen-activated protein kinase 3)
- NEDD4 (NEDD4 E3 ubiquitin protein ligase)
- NEDD4L (NEDD4 like E3 ubiquitin protein ligase)
- PKIA (cAMP-dependent protein kinase inhibitor alpha)
- PLN (phospholamban)
- PRKAR1A (protein kinase cAMP-dependent type I regulatory subunit alpha)
- PRKAR2A (protein kinase cAMP-dependent type II regulatory subunit alpha)
- PRKCG (protein kinase C gamma)
- RYR2 (ryanodine receptor 2)
- SMAD6 (SMAD family member 6)
- XPO1 (exportin 1)

Kinase: PRKX (protein kinase cAMP-dependent X-linked catalytic subunit)
